Set: GOBP_CD4_POSITIVE_ALPHA_BETA_T_CELL_PROLIFERATION
Species: Mus musculus
Database: MSigDB 2026.2.Mm, GO biological process
Description: CD4-positive, alpha-beta T cell proliferation
Exact source: GO:0035739

Members (14):
Arg2 Cd274 Cd44 Cd55 Cd55b Cd81 Irgm1 Lgals9 Lilrb4a Tarm1 Tgfbr2 Twsg1 Vsir Xcl1
